# interleukin-5-mediated signaling pathway

Organism: Macaca mulatta
Source: Gene Ontology annotations
Aspect: biological process
Evidence codes: IBA biological aspect of ancestor; IEA electronic annotation

The series of molecular signals initiated by interleukin-5 binding to its receptor on the surface of a cell, and ending with the regulation of a downstream cellular process, e.g. transcription.

Genes annotated directly (6):
- CSF2RB (colony stimulating factor 2 receptor subunit beta): involved in, IBA; IEA
- IL5 (interleukin 5): involved in, IBA; IEA
- IL5RA (interleukin 5 receptor subunit alpha): involved in, IEA
- JAK2 (Janus kinase 2): involved in, IEA
- LYN (LYN proto-oncogene, Src family tyrosine kinase): involved in, IEA
- STAT5A (signal transducer and activator of transcription 5A): involved in, IBA; IEA

Identifier: GO:0038043
Synonyms: IL-5-mediated signaling pathway; interleukin-5-mediated signalling pathway
Parent terms: is a cytokine-mediated signaling pathway
